# diisocyanate

Organism: Homo sapiens
Source: Harmonizome dataset GeneRIF Biological Term Annotations
Set type: biological term
Association: gene-biological term associations from literature-supported statements describing functions of genes
Measurement: association by literature curation

Genes (8):
- CTNNA3 (catenin alpha 3)
- IL4R (interleukin 4 receptor)
- FTL (ferritin light chain)
- VEGFA (vascular endothelial growth factor A)
- IL13 (interleukin 13)
- HMOX1 (heme oxygenase 1)
- TRPA1 (transient receptor potential cation channel subfamily A member 1)
- CD14 (CD14 molecule)
